# response to pheromone

Organism: Danio rerio
Source: Gene Ontology annotations
Aspect: biological process
Evidence codes: IEA electronic annotation

Any process that results in a change in state or activity of a cell or an organism (in terms of movement, secretion, enzyme production, gene expression, etc.) as a result of a pheromone stimulus.

Genes annotated directly (2):
- gpr180 (G protein-coupled receptor 180): involved in, IEA
- tmem145 (transmembrane protein 145): involved in, IEA

Further genes annotated to more specific terms (1):
- or55d1 (odorant receptor, family 55, subfamily D, member 1)

Identifier: GO:0019236
Synonyms: pheromone response
Parent terms: is a response to chemical
Child terms with annotated genes: detection of pheromone (1)
